Organism: Sus scrofa
Source: Gene Ontology annotations
Aspect: molecular function
Evidence codes: IBA biological aspect of ancestor

Genes annotated directly (2):
- FCAR: enables, IBA
- LOC100515837: enables, IBA

Further genes annotated to more specific terms (128):
IL17RB I3LPG1 CX3CR1 MPL MFSD6 IL11RA IL13RA1 C3AR1 BDKRB2 CXCR3 PIGE-108A11.3 EPOR LOC100515345 ME3 IL22RA1 IL1R1 I3LCM1 IL1R2 LOC110260307 FCER1G A0A5G2QVF6 IL20RA LOC100620339 IL1RAPL2 A0A8W4FK06
CTSH CSF3R LOC100521529 IL1RAP LOC100622460 CCR3 CCR6 A0A5G2QUX3 LOC102161330 ACKR3 IL4R F3 LOC100525227 GHR EBI3 IL12B CCR2 IL22RA2 ACKR2 GFRA2 CXCR5 IL10RA FCGR1A CD247 IL9R
GFRA4 OSMR IL27RA CD74 GPR75 LOC100511639 IL2RG IFNAR1 I3LD26 CNTFR CXCR6 A0A5G2QE87 IFNLR1 GPR35 IL6ST LOC100624191 LOC100517285 ACKR1 CD44 IL23R IFNAR2 XCR1 CD3D LEPR A0A8W4F8F6
IL36R CCR10 PRLR IL10RB C5AR1 FCGR3A CCR1 IL17RD IL31RA IL17REL IL6R IL2RB IL12RB2 C5AR2 CDC25C CRLF1 CD4 A0A287B4M8 IL33R IL13RA2 IL17RA A0A287BRI2 MAS1 CMKLR1 IL5RA
CCR9 IFNGR1 PTGDR2 LOC100627648 CCR8 IL7R CCR4 FCER1A F1RNG5 KLRD1 IL18RAP CSF2RB GPR25 IL18R1 CCR5 LOC100124654 LOC100522225 CXCR4 CCR7 NCK1 CCRL2 IL2RA IL21R CD3E LIFR
ACKR4 IFNGR2 KLRK1

GO term: immune receptor activity
Receiving a signal and transmitting it in a cell to initiate an immune response.
Identifier: GO:0140375
Parent terms: is a signaling receptor activity
Child terms with annotated genes: complement receptor activity (5); cytokine receptor activity (94); immunoglobulin receptor activity (5); MHC class I receptor activity (20); MHC class Ib receptor activity (2); MHC class II receptor activity (3)
